Organism: Rattus norvegicus
Source: Alliance of Genome Resources disease annotations
Evidence codes: IEA electronic annotation

Associated genes (1):
- Col11a2 (collagen type XI alpha 2 chain): implicated via orthology, IEA based on COL11A2 (Hsa)

Disease: autosomal recessive nonsyndromic deafness 53
An autosomal recessive nonsyndromic deafness that is characterized by prelingual onset with severe to profound, stable hearing loss and has material basis in mutation in the COL11A2 gene on chromosome 6p21.
Identifier: DOID:0110509
Synonyms: autosomal recessive deafness 53; AUTOSOMAL RECESSIVE NONSYNDROMIC HEARING LOSS 53; DFNB53
Parent terms: is a autosomal recessive nonsyndromic deafness
